# CTCF_astrocyte of the spinal cord_hg19_2

Organism: Homo sapiens
Source: Harmonizome dataset ENCODE Transcription Factor Binding Site Profiles
Set type: transcription factor binding site profile
Association: gene-transcription factor binding site profile associations by binding of transcription factor near transcription start site of gene in cell line
Measurement: transcription factor DNA-binding by ChIP-seq

Genes (2165):
INKA2, DTWD2, ATP6V0C, ATP9A, CKS1B, GPR35, APOBEC1, ELOVL2, EID2, F2RL1, CDC42BPA, ARF6, POPDC1, GGNBP1, CDH4, CAPSL, BCAR3, GPHN, EPHB1, ERLIN2, CDK13, ELP6, ERBIN, CNTROB, BICDL3P,
ABITRAM, BOLL, CYP7B1, CFAP418, FAM78B, CUX1, UTP25, ALKBH8, BHMT, ATXN3, CCS, HDHD5, GAS1, COL8A2, ACVR1, CIROZ, CALR, FOXS1, COX11, ADRA2A, FZD4, CRABP2, CHMP5, CDC26, EFR3B,
FBXL8, TLCD3B, FANCF, ESS2, CBL, CLEC12B, AJAP1, H19, ADGRG6, GRM8, CEP43, EPHB4, DLK2, CDC42BPB, GSDMB, DDHD1, ODR4, BCS1L, COPZ1, GNAI1, ANKRD20A4P, CFAP410, DDAH1, TEX55, FOXA3,
EME2, COMTD1, DCAF10, DMC1, FAM220A, CNKSR3, COLGALT1, DYRK3, ABCE1, BMPER, BTBD19, FAM241B, CLIP1, DIRAS2, ANKRD30BL, TLE5, ECHDC2, C1RL, GPR173, AXIN1, CIRBP, ELMO1, B3GNT9, CAPN7, GKAP1,
FYTTD1, DOCK8, DCLK3, GAREM1, CFAP68, CGB1, C2CD2, SPACDR, CCDC85A, EIF1, CDC42BPG, CTDP1, ANGPTL5, DONSON, INKA1, CTSA, CCNL1, ACOX1, ATP1B1, DNLZ, DLEU1, CDKL4, ETV7, DOCK6, COL13A1,
SIRAL2, EP300, CDCA8, DDIT4, AKT1, MTRES1, DACT3, FGFBP2, FOXL2, DBIL5P, GEM, EMC9, DCLRE1B, GATAD2A, NKAPD1, AFP, COL11A1, ALKBH2, CCNDBP1, ASAP2, ATG101, COX14, AP2A2, DUS4L, FAM184A,
MINDY1, DOK2, CS, RIPOR3, COG2, CHD5, CDK10, CNEP1R1, AGMAT, FAF1, GLI1, ABCC3, BAG1, GOLM1, CPS1-IT1, BICDL2, FZD8, CRIP1, ERC2, FBXO4, STMP1, ARMCX5-GPRASP2, ELFN1, EVI5L, GPR3,
C14orf132, FERMT3, AAA1, CDC37L1, CRIP3, FLRT3, FKBP3, CATSPERD, FLVCR2, CRYZ, EXD1, CENPF, CPED1, ABHD6, NHSL1-AS1, CCDC178, DEPP1, GPATCH4, CCDC38, EVC2, CDK5RAP3, ARID5B, FLJ45513, ANXA2R, CDC25B,
GALNT10, CFLAR-AS1, AKR1B1, DNAJB2, ADAMTSL2, CAPZA2, ASNSD1, FOXJ2, ADISSP, CCDC18, BMPR1B, CPE, FGFBP3, ERI2, CCNT2, CD80, AK3, CBX6, CGRRF1, ATG12, FGD6, FAM76B, ATXN2, CD58, FGF1,
ADAM15, CAGE1, DPH7, CHMP4A, CHRNA3, CDK2AP1, CIB1, ENC1, FOXG1, GRID2, CCDC82, GABPB2, C11orf86, CYTH3, CNN3, CBLL1, EGR2, ADGRG3, CFAP69, ADSS1, CD300LG, DECR2, ANKRD63, ADAMTS17, ZNF22-AS1,
CNIH1, FIGLA, DAGLA, GADD45G, C1orf52, EIF4E2, CERCAM, CDC20, DCTN1, APOE, CELF1, CA5B, CALB2, BRPF1, ELOF1, FKBP10, C1RL-AS1, FAM199X, CEP126, CACNA1H, C1S, DCLRE1A, BTN2A1, COL4A1, ELMO3,
ARIH2OS, ELL2, GBX1, DCTD, FAM89B, EIF2S1, GPKOW, DHX35, BLOC1S5-TXNDC5, DAB1, HROB, ANKRD13D, EML3, DUSP18, AP3S1, GH2, ALG5, ENO1-AS1, DPAGT1, GAPVD1, CERS5, DCLRE1C, GHR, ACSS2, FAM66D,
A2ML1, FA2H, GLMN, RETREG3, DTX4, BCL2L13, GRN, CCNI2, CBX4, BRD4, FNDC3A, ATF1, ABHD17C, CHST13, CNOT6, AGFG1, FBL, GALNT13, CCDC107, ADAMTSL4, GPRIN1, BRPF3, ESRRA, SACK1H, BTG4,
E2F1, GABBR2, APBB1, BZW1, GPR62, BMP4, CES4A, CDH24, FAM107A, AHSG, ATOH7, GARIN1A, GPHA2, GABRA5, PIERCE1, COX6A1, APOBEC3B, EHBP1L1, BAZ2A, COMMD6, ARL6IP6, CNOT3, B4GALNT1, FYB2, FAM221A,
ABCB10, CCNK, CMTM8, FIMP1, GAL3ST4, FFAR1, DNMT3A, CNNM2, ADAMTS9-AS2, ELAVL3, CLEC14A, ABHD4, CERK, B3GALT6, EOLA2, ANKRD44, ARHGAP27, BRAT1, GLTPD2, BECN1, FLNA, EML5, FGF7, GMPPA, AADAT,
GDPD1, ELP5, ALG13, DHRS13, CCDC144CP, CARINH, GGT7, ANKLE1, BCR, CYREN, ASF1A, LINC02875, FRY, CFAP206, ARHGEF12, B4GALT7, CISH, CEMIP, ABCA2, GDPD3, ACTL6A, CPEB3, MISO1, COX7B, FRMPD4,
DIP2B, SHLD2, ANO3, ZFTA, EPC1, DYSF, CREBZF, CASC2, C11orf71, ABCA15P, EPHX1, EPAS1, DIPK2A, DAPK3, AGO1, FBXO38, CASTOR3P, CADPS2, CTNNA2, GUCY2EP, GYG1, BRWD1-AS1, SINHCAF, ARPC5, CHST7,
COPS5, CDC14A, CSDE1, CHGB, EIF2B5, AHCY, EXOG, ANKRD10, TEDC1, ALDH1A2, BRWD3, F5, CDK3, ADRA1D, FLJ33534, ATP5MJ, AP1S2, BOLA3, FBXO7, GBX2, DMAC2, KCNJ5-AS1, BICDL1, CIDEB, APOD,
ARPC5L, FAM66C, AMIGO2, ATXN7L3, GPATCH2, DDB1, FAM167B, DNER, TRMO, B3GAT2, GNAT1, CSTF3, ALKBH5, CLPB, CPSF1, DCTN2, PKD1L1-AS1, CEP70, GRK4, BIRC3, C2CD4A, DYNLL2, CDYL2, C1orf56, DHTKD1,
CLCN3, CHD3, AASS, EXTL3, TRIR, ACVR2A, LINC02913, CNTNAP1, EPHA4, AANAT, CATIP, CREB3L1, DAAM2, DLG5, DRC2, CDCA4, E4F1, AIRIM, CPNE5, ACBD4, CCL27, ALDH7A1, CRIPT, CNPY1, CSNK2A2,
ACTL10, ANXA4, GLRA2, CD83, CEBPD, FUCA1, GPR37, APBA1, ADRM1, CEP135, CCDC85B, ABHD3, EAF1, FLOT2, CCDC69, QTMAN, CBLN2, DNASE1, CLYBL, NIPSNAP2, BTD, CXCL12, ACER3, ACKR3, AURKAIP1,
ATP6V0B, VPS35L, FXR2, KNL1, FAM78A, ALDH1B1, FZD5, FRS3, DDX5, ACOT13, F2R, DTD1, BCL2L11, POLR1G, GTPBP10, DNAH7, ADGRB3, ARID4B, CDC42EP2, FITM2, FBLN1, AP4B1, AOX1, CCDC9B, EPHB6,
EPHA1, ACY1, FAM161B, EGLN2, GALK1, ATRNL1, FUBP1, ANK3, GBE1, GJC1, AHNAK, ANKMY1, CC2D2B, ATAD2B, BHLHE41, NCBP3, DIAPH1, COL20A1, C1orf115, BCL2, GPR88, ANKIB1, ALOX12P2, ANKRD20A2P, ATP2A2,
GRK5, CAPN15, STUM, DAPK2, FNDC1, FEM1B, DET1, CIART, GRPEL1, DNMT3B, ALAD, GDF15, GPR156, FBXO34, ABLIM3, ANKRD50, ATL3, DYRK2, FKBP4, CCDC43, B3GALNT2, CCNT1, COMMD2, EHD4, FBH1,
C5orf15, ANKRD39, CHCHD5, GOLPH3L, GALNT12, ABCA17P, TMEM267, BIK, COL23A1, LRATD1, COL26A1, CEBPB, H1-10-AS1, CCDC7, EPPIN-WFDC6, EFNB2, FRMD5, FOXK1, CDK5RAP1, B3GLCT, GCH1, CORO1C, AMDHD1, ABCC5, CEACAM3,
DNAH10, FCHSD2, B3GALT5-AS1, C4orf46, ARSA, GPR142, S1PR3, FTCDNL1, ETV1, CYB5D1, CNNM3, DHX34, FAM215A, ESCO1, ALLC, GCLC, CSF3, EGFR, ANKRD13B, C1R, GON7, AKAP8L, CHRNE, COMMD8, CENPS-CORT,
ARPC1A, CDON, CHRNA5, COX15, TMEM266, ANGEL1, HYCC2, CUTC, ARL15, ADAMTS9, CLCF1, CLSTN2, EPB41L4B, FSCN2, CLOCK, CMTM4, ASNS, BEND3, CLTB, DEPDC1B, ARL2, AKR7A2P1, EPDR1, AP1AR, CD14,
CPSF7, DDX3X, CLDN23, DUSP9, BRCA1, CNOT11, ALPL, CSNK1G1, CCDC47, CDC27, EIF3G, DIRAS1, EHD3, GALNT2, INAVA, CSHL1, ANKRD31, DDX6, APBA2, FASTKD5, AKAP5, CYBRD1, GLI3, FAM124A, FSIP2,
CCDC142, ARSI, BLID, C1QL4, DDX42, ODAD1, BARX2, CCDC83, CADM2, DMAP1, ADORA1, AQP6, DUSP23, GNAS, EOGT, CD6, EFCAB11, GLOD5, ALPK3, CREBRF, BTBD18, EIF3I, ANKRD20A5P, CMTM2, FOXO1,
AVPI1, CDPF1, ESRP1, CHST2, BCO2, ANKRD37, GPRASP1, GSS, GLUD1, ANXA11, CASD1, FRMD6-AS1, CXCL2, ERCC4, CGB2, BEST4, CHKB-CPT1B, EPB41L2, LINC01621, DOCK8-AS1, CUL4A, FRMD3, ACTC1, ADAMTS7, VEGFD,
MRNIP, ENO1, CXXC1, CCDC117, EPGN, ALDH3A2, ADAMTSL5, CXCL5, CMKLR1, DMAC2L, ATP5MC2, COL21A1, ARPC3, GPSM2, FSTL4, RIPOR2, GRSF1, DCUN1D4, ATP1B3, C7orf57, CCDC24, DTX2, GTF2I, ARHGAP29, GUSBP1,
CALB1, FDXACB1, CDR2L, FOXA2, GDF9, ABI1, CD274, CFAP90, FNBP1L, GK5, GHRLOS, PGCKA1, GSTZ1, ATG13, DCAF13, DSN1, DDX47, ATP5F1D, BCAT2, AHSA1, ANKRD52, FLJ44511, ADM5, CYP51A1, CABLES2,
ELN, GBA1LP, SACK1D, ALK, ANTKMT, CMPK1, ARHGAP10, FLT4, C12orf56, GALNS, ANTXR1, CHMP4C, CTTNBP2, C1GALT1, FUNDC1, GOSR1, CCDC149, BRI3BP, CEACAM1, DCTPP1, CPNE7, ELOVL7, ENDOG, AP4E1, BCL6B,
FOXN2, EVA1C, GUCY1B1, CHEK1, CDKN2B-AS1, ALG1L1P, ADRB3, ARL5C, ELAVL4, FGF18, ARSK, DYNLL1, APBA3, FSD1L, ANAPC2, ACE, CYB5R4, EPB42, CEP104, EIF4E, CDRT15P3, CASP8, CASTOR1, CDH23, BAK1,
ATXN7L3B, DDX46, CLDN1, GUSBP5, ATP5ME, CPNE8, ENOPH1, ALOXE3, ATP6V0CP3, CXCL3, FXYD7, ELOVL1, ANP32B, ACTR1B, FBXO42, CFLAR, BTG2, GDAP1L1, ATOX1, MRM2, DEPTOR, TSLIG3C, ARID2, CHUK, TAFA2,
EBF2, C11orf96, BRAF, CXCL1, FBXO17, FNDC8, ATG16L2, CLTA, GMPS, CYP4V2, EIF2D, DCTN6, ADCK1, EOMES, NALF1, CEACAM5, CLCNKB, CCBE1, FNDC5, CHCT1, GDE1, ERP29, ACTB, GPR176, C9orf50,
CARM1, CHRND, CLGN, EYA4, COG1, AGTRAP, DAAM1, EEF1D, HYCC1, GNA14, BANP, CCDC92, CCDC144NL, LINC02716, EFHD1, DMD, COL16A1, GRIN2A, AGRN, EPHX3, ARHGAP42, CCDC97, EPHB3, CENPO, H1-10,
EML6, FDPS, DPY19L1, EIF2S3, GINM1, DPH1, GGH, ASIC1, ALS2CL, BRWD1, GLB1L3, DPEP3, COXFA4L3, DGKH, CHAC2, FNIP1, CCDC88B, CTR9, EYA3, ADAMTS4, CDH2, ACAA1, ERAP1, FZD7, EEIG2,
DHRS4, DBP, EPRS1, FST, GPN3, UQCC4, CREB1, FAM194C, CLDN2, CEACAM8, GFI1B, DBNDD1, ACP2, COL5A2, CCDC8, CYTH4, GDF11, DCAF17, DOCK3, GLIPR1L2, DRD1, REX1BD, GDF7, TASOR2, GATAD2B,
EIF4ENIF1, CPNE2, ANKH, FABP5, C1QL3, BAG2, AZIN1, EGFLAM, ERMN, FAT4, AMACR, MEIOC, TMEM121B, CEP192, DNMBP, DKK2, GRPR, FAM151B, ANXA5, POFUT4, FOXQ1, GORASP2, CDC34, CREG2, EGR3,
FOXA1, DOCK9, DALRD3, FUCA2, DHX8, AP3B1, FIBP, CXCR5, APP, CXorf58, APPL2, BBS5, COPS8, COL19A1, F10, COX7A2L, BGN, ATL1, CCDC144BP, ALDH5A1, CMTR2, DES, ASAP1, DIRC3, DNAJC22,
ACADVL, FOXM1, CETN4P, CBR4, GH1, GOLIM4, GPER1, ALCAM, ARHGAP20, FBXL19-AS1, FTSJ1, CALHM5, CCN2, CYB561D1, FBXL7, CKB, FKBP7, FGFR4, WHRN, EXOC7, ELF5, FGF14, FXN, ABHD18, EI24,
DLG4, CAMTA1, ADIRF, CYP1B1, AMZ1, DDIT3, ANKK1, ADPGK, CMC2, FAM217B, DKK1, AGPAT5, CWC27, BBS1, DPH3, CCN1, CYC1, CCDC66, ADNP, GAN, ATP6V0E1, BPGM, GRIA2, DLX3, CMPK2,
AIF1L, ALKAL2, CHDH, CASP2, CCDC63, BPTF, GALNT16, BOLA3-DT, ATCAY, C16orf95, CSPP1, BATF2, DENR, ATN1, BANK1, AGBL3, CNTFR, BNIP1, CLUL1, COL5A1, CFAP52, FLNB, CASP3, COL27A1, GMIP,
ARFGAP2, GRIK4, DHX29, BCAS4, ADCY4, GTF3A, CDC42EP1, COL1A1, DAPK1, APOA5, SMIM29, CEP162, ARFRP1, CREB3L4, ARC, GALNT14, FAM171B, BOD1L1, CHRM1, ACER2, CCDC171, DNAJC6, ARHGEF2, DDOST, CACNA1S,
GAS2L1, ARHGEF16, COL1A2, APOB, DNAJA4, FLJ13224, ATP6V0D1, ERCC5, AP5M1, CCP110, FRS2, AMFR, APOA1, BRD8, ARF5, CREB5, FGFR2, DUSP1, FAM66B, ANXA2P2, EDN2, CASP7, CASKIN1, AGBL5, FANCI,
G3BP1, FRAT2, DDX23, GPR160, GGPS1, ELFN2, API5, GPAT4, CBY3, CTBP2, BYSL, EEF2K, EMP2, DPP9, ARID5A, BCL11A, ATP8B3, CAB39L, ETFDH, APOL2, DNAAF9, DOCK5, ABT1, DUSP7, FAM229B,
BACH2, FCHO2, C8G, COLCA1, CDC37, ADGRB2, DUSP11, GPRASP2, FNBP1, ADSS2, FAM171A2, BLVRB, FEM1A, COL6A2, C1QC, FIS1, GDPD5, EID2B, RETREG2, CAMK2D, GATAD1, FBXO48, ACCS, GGCX, ABCC10,
GFAP, GLUL, CIMIP5, FXR1, DDX20, DDX11, C21orf58, F3, GRIK2, C16orf86, ACOT11, EARS2, AJUBA, CEP350, COL22A1, DIRAS3, ADAMTS16, CA13, ALG10B, GALNT18, CACYBP, GPR55, BCL7C, DUSP13B, AARS2,
ALDH16A1, CCDC184, CLDN11, APOBEC3F, ACBD7, CCDC39, ABTB2, ANAPC4, CIAO1, CISD3, CORO2B, ADAM32, NOP53, GATM, FLJ25758, AP1G2, NIBAN2, BDNF, APBB2, DNAJB12, CSRP2, DLX2, DHRS4-AS1, AKR1B15, BICD2,
EDIL3, CHKB, COL4A2, CYB561, ESPL1, ANKRD2, CIZ1, B4GALT6, DNAAF3, BBS12, ARHGAP11B, CGB7, BNC2, CNOT6L, EXOSC2, EGR1, CTHRC1, CCND1, CFL1P1, AOC2, GABRB1, FGF19, GLUD2, CACNA2D1, CUL5,
FBXO6, CX3CL1, FAM177B, ANKRD46, ACBD5, ATMIN, FAM53B, ADRA1B, CST9, CTCF, CDC40, CCZ1B, ABHD14A, ANGPTL4, GAD1, EP400, CMTM3, EXT2, C9orf40, GPCPD1, ATP6V0E2, ETS2, CDKN3, CDC7, COQ10B,
GAK, BIVM, EFCAB10, CDADC1, CRELD1, FRG1, ARHGEF17, PHETA2, CCDC71L, CDK9, FBXO16, PABIR1, MINDY4, ERBB3, GGT8P, ADK, CRYBB2P1, ANGPT1, APLF, CHCHD10, EIF5B, ECEL1, MIR646HG, CYP46A1, DNPEP,
ATP1A1, DHRS4L1, DOC2GP, DUSP5, COG5, EPHB2, CACNG7, BMF, CACHD1, CCDC148, EPHA5, ABCA1, MACIR, GPC6, CPNE4, ACOT1, C20orf96, ARL6, CRB2, GHITM, INTS15, FAM3C, FAM225A, CSMD3, TSPOAP1,
ALG3, GRIN2C, ABCD4, EDAR, MIX23, LRATD2, FARS2, ATP5MG, C12orf42, VSIR, CREB3L2, CDC42SE2, ATP2B4, INSYN2B, ACYP2, CFL1, EMB, FKBP11, DTL, CALM2, GSTM1, ERMP1, EPB41L4A-AS1, CPT2, CCDC150,
AKAP12, FAM241A, CNTNAP4, DCC, FAHD2A, GDNF, ATL2, C8orf82, C1orf50, GPRC5B, EVC, BIRC2, CCT7, BAHD1, BICRA, CCDC88A, CREM, BAZ1A, CACNA1C, BACC1, CLCN2, CAPG, FMNL3, BTG1, ACOT7,
FIG4, BLOC1S5, ADPRS, DAB2, BCL11B, GNPTAB, RRM2, GSE1, GMPR, CTSO, FMN1, DDX55, CYB5R1, LRRC8C-DT, GIPC3, CASP6, GPBP1L1, B3GNT2, FLJ36777, FGF14-IT1, DGCR6, CPT1C, FAM8A1, CELF5, ATP6V1G2,
GGACT, DEF8, ARSB, CYP26C1, ABR, CDKN2A-AS1, C2CD5, ALDH3B1, FOXD1, DUSP4, FBXO30, CHSY3, CORIN, FAM193B, CPLANE1, CPZ, CCNB2, CCDC180, INSYN2A, CILP, FANCM, EXOC5, DHX36, CDK17, BPIFA2,
FRAS1, ANKRD18A, EPHA7, ALMS1, ADAMTS12, CMIP, ARSJ, SAXO5, AZI2, ANKRD11, BAIAP2, BAIAP2L1, DSEL, ANKRD18B, ECE2, DEF6, CRKL, C1QTNF1, AMIGO3, FOXD2, GUSBP2, CDKN2B, CLEC11A, BBIP1, ANKRD17,
EXOSC8, CYP20A1, COL14A1, CTIF, ADAMTS8, CDC42EP4, FAM216A, CEP57, ADAMTS5, ARL3, DNAJC16, CA2, DLL3, CHST15, CXXC5, CITED2, DUSP16, GLRA1, DDX52, FRA10AC1, FUZ, ATXN7L1, CRYBG1, CDK14, AXDND1,
AGAP3, ARHGAP22, ELOVL4, DENND2C, ACSF2, EPO, GDF1, BEND6, CORO2A, FYN, GALNT11, BTN2A3P, EHD2, C1orf54, CYRIB, FLJ42393, LINC02908, BACE1, ESRP2, ABCC4, FMNL2, GGTA1P, ARIH1, CCDC110, DRC8,
GOT2, CNOT10, CELSR3, ATAD2, ADAMTS2, BATF3, CDIPT, GJC3, ARL2BP, ANKRD16, ANKLE2, ARMCX6, CEP152, FAM32A, GATB, PRMT2IP, CCPG1, POU2AF3, B3GNT7, GAMT, XTBD1, CT62, DGKA, ABHD14A-ACY1, CCER1,
MINDY2, COL6A4P1, CLU, VCF2, ELK4, CRIM1, GRWD1, FAM162A, ATG16L1, BCAP31, AP5S1, GCLM, ALDH9A1, ASB6, CFD, DESI2, CDC73, CDKN1C, ASF1B, BNIP2, CACNB3, FES, FBXL21P, EIF3F, ACHE,
EDN1, BDH2, ENOX1, CYSTM1, CORO7-PAM16, ATP13A1, CABCOCO1, FXYD3, CFAP210, GMFB, AHCYL1, COG3, ANKRD36B, CCR1, GOPC, FLI1, FBXO43, BASP1, GLCE, ASB9P1, AGO2, AAMDC, FCN3, CAAP1, FNTB,
C2CD3, DDAH2, EEA1, COPS7B, FOXJ3, FBXO31, POPDC1-AS1, FAM222A, ANGPT2, ADPRM, CHP1, FREM2, EXO1, ARHGEF40, CALCB, ADAMTS3, DIO3, ATP6V1A, POFUT3, ABCD1, DFFB, CENATAC, CATSPERG, COPZ2, COCH,
GDPGP1, CFAP20, ARMC12, ADCK5, FMC1, D2HGDH, IFT38, AQP7, BRF2, YJU2, DLL4, DNM1, CAPN1, ACAP3, GASK1B, FNDC3B, C20orf141, C1orf220, COLEC11, CDC20B, CCR10, FGFRL1, FADS3, BBS10, ASAP3,
AFTPH, C3orf18, GPR108, ARHGEF39, CCDC90B, DRD3, CCNA2, CARNMT1, EIF4EBP3, BAMBI, AASDHPPT, CNNM4, DEAF1, GLOD4, COL18A1, DOP1A, CPNE3, ELMOD2, ADAMTS15, AP3M1, CHRNB1, GSTT1, FOSB, ATOSA, EIF1B,
GUSBP4, DMTN, DGAT1, FMO4, PCOTH, GLIS3, B4GALT4, C2orf42, BCAP29, ARAF, FJX1, FASN, CENPN, ATM, CLDN6, FMN2, MIDEAS, ABCB8, ASB8, GALT, CHPT1, ADAMTS10, C20orf203, ANKRD36, GNB1L,
ANKRD18DP, CCL1, FDX1, CHCHD4, BTBD17, CUTA, CDX1, BCL2L1, ATP10D, EPPIN, CAV1, CCDC6, EYA1, GSTP1, EEF2, TAFA3, BCRP2, ELF3, CFAP77, EIF2B4, DENND1C, CEP95, C1orf174, FADS1, CCNL2,
DLEC1, DZIP1L, FIGN, GINS4, CSK, COQ6, DENND6B, BMP1, SNHG32, DDX60, EPHA2, DNPH1, EPC2, GRIA4, ATP6V1D, ADCY1, CREBBP, COL8A1, CCDC175, CCDC73, ATP6V0A1, CEACAM6, GULP1, CCDC80, GRB10,
DGKD, FBXW5, CLN3, BLM, FAM131C, CNTN5, COQ2, FBN2, AQP3, CTSL, BCAM, EPHA6, TENT5A, GRK2, FXYD5, ATP8B2, GTF2F2, EFNB1, FAM111A, ENTPD6, CDKN2C, GPR137C, CDH11, CEBPE, GOLM2,
CSNK1A1, COIL, CHRNA7, FAM225B, ACRV1, CA14, FAM201A, FTX, EXOSC6, ATG2A, CATSPER4, FAF2, GPR37L1, C1QBP, C6orf89, CYP3A7, ENKD1, ABHD8, LINC02870, CAMTA2, DPYSL3, AFAP1L2, BACE2, ABHD15, AQR,
ARG2, CLIC3, DUSP28, AAAS, CELSR1, GALNT4, ADAM23, ESPN, CHD9, AIG1, CTDSPL2, GADD45B, GLIS2, DMRTA1, GDF6, DARS2, VMA22, C3orf36, CASKIN2, MUCL3, CD55, ARMH1, FGF2, ATP5F1E, DEPDC4,
FIBCD1, CDK8, ABCA3, RBIS, AK9, ENTPD7, CLSTN1, B3GALT4, DYNC1LI2, ACSL3, B2M, CAB39, CCDC144A, FAM76A, CORO7, CENPL, GGA1, GAS2, FHOD3, DPP8, DMXL2, CRACR2A, EHD1, ANAPC10, CRBN,
ADD2, ADSL, APMAP, GNAS-AS1, APOO, GYS1, GCFC2, FTSJ3, DIPK1A, CRTC3, CD82, ECI1, DCAF5, CNPPD1, ANXA7, ACVR1C, BIRC7, CD164, FGFR1, CTXN1, FRK, CTNNA3, DNAJC11, ARL4A, BCAT1,
FLRT2, ELL, DVL1, ANKRD6, LINC03040, GOLT1A, ADRA2B, ARF4, EMID1, BOD1, DNAAF2, CAPRIN2, ARV1, DNAAF1, GSTA4, ADAM17, AK5, AIFM2, BHLHE40, ARHGAP4, CIRBP-AS1, GPRC5A, CRY1, GNG5, BTF3,
ALDH6A1, C9orf163, CERS1, BMPR1A, ATOSB, ENOSF1, CDV3, ADRB2, ANKRD19P, GAA, FAM43A, ARL8B, ATG3, CENPM, TRAPPC14, CHST12, GPX8, ANKRD53, AIPL1, CTDNEP1, ARHGAP26, ARMCX5, ARTN, CFAP184, EDEM2,
ATF4, CADM1, ADAMTS19, CASP9, DUSP12, CENPV, EPHX4, MAIP1, AFF1, C17orf75, CFAP58, CDH13, CRYM, C19orf12, CFAP299, C1orf35, CSRNP1, CXCR4, ODAD3, C18orf54, DDX18, CCDC59, DRC12, CD38, ARL6IP1,
C3orf49, FARP1, ZFTRAF1, AGBL1, ANO5, AMER1, AFMID, ARVCF, GREB1L, ABHD14B, GCHFR, ACTG1, FAR1, DPP3, CTTNBP2NL, RTL8A, GCG, ACTR8, ADORA2B, ATP5MC3, CRH, ATAD1, FAM167A, GFER, ARMC5,
ATXN1, ANO6, AVPR1A, DENND4B, CEP85, ADAM30, FAT1, DCXR, RIGI, DNM2, CDKN2A, GFM1, CAMKK2, BTC, DEPDC1, CRK, ELL3, BPI, EGFEM1P, DNAJC15, DEK, C12orf57, BMP6, ABCB7, ADAM12,
CYB5A, ATP6V1F, GLTP, ARL2-SNX15, DDX21, ACTR1A, EPN3, ANKRD20A3P, GDF5, EPCIP-AS1, MYG1, CIB2, CENPS, CCDC87, ESYT1, AAK1, ARIH2, AP1S3, ALG10, ABTB3, CAMLG, ADM, CLIP3, SPMIP4, CDS2,
AJM1, CCDC88C, CCT2, C15orf40, FZD3, GUCY1A2, FAM171A1, BIN1, FANK1, GDPD2, DAD1, EXOSC3, FAM47E-STBD1, GBA1, ENG, ASTL, CCDC42, BICD1, CD8A, ESX1, AXIN2, AZGP1P1, COQ10A, CATSPERT, FAM156A,
COPS4, GFM2, ATF7IP, TIMCC, BRD7, EPOR, COG8, CD276, ATP7A, MIR1915HG, LINC02210, ARHGAP40, GAREM2, FUT8, DAZAP1, ADAMTS14, NOCT, EPS8L2, GNPDA2, DHRS7, FBXO46, CD160, CBX2, GFI1, DSTYK,
BAG3, ALKBH4, CCDC124, CLASP2, CXADR, FHOD1, COL9A2, RAB5IF, AMPD3, FAM149A, AKAP1, CAMK1D, CHD1L, FHIP2A, FBXO11, ANKAR, CDC42SE1, EFNA4, COMT, BUB3, FGF8, EIF4EBP1, GRB2, CRNDE, FOXL2NB,
APLP2, CEBPA, COL12A1, GRAMD1C, ARRDC3, ETFB, FAM50B, ABHD5, CA11, ATOH8, CFAP276, EPB41L4A, CCSER2, CYTL1, ALG9, FADS2, GAB2, ERCC6, ARK2N, GRIN3B, CCZ1, GLIPR1L1, C11orf24, ARRB2, CHRNA1,
CHST11, GNPDA1, E2F3, COBLL1, BDP1, FLT3LG, CCDC127, ESAM, GPR39, EIF3J, ANKS6, CEP120, CCNF, CAPN5, DYNC2H1, ARHGAP12, ALKBH1, ADAMTS1, CCNP, FAM133B, ARHGDIA, DECR1, ACAD11, ASPHD1, GEMIN4,
CES3, FERMT2, FRG1BP, HOATZ, DPYSL5, GATA3, EXD3, AP3M2, CENPB, EFEMP2, GATA6, DEFB132, RTL10, APRT, CRLF3
